Organism: Mus musculus
Source: Alliance of Genome Resources curated wild-type expression
Aspect: anatomical structure

Genes expressed here (4):
- Aldh1a2 (aldehyde dehydrogenase family 1, subfamily A2): (TS17, RNA in situ) PMID:22387209; (TS16, RNA in situ) PMID:22387209
- Fgf10 (fibroblast growth factor 10): (TS16, RNA in situ) PMID:22387209; (TS16, RNA in situ) PMID:16140987
- Cyp26b1 (cytochrome P450, family 26, subfamily b, polypeptide 1): (TS16, RNA in situ) PMID:22387209
- Rarb (retinoic acid receptor, beta): (TS18, immunohistochemistry) PMID:22387209

Structure: mammary line
Identifier: EMAPA:18541
Parent terms: part of surface ectoderm
